PIP2(18:0/20:3(5Z,8Z,11Z))
Homo sapiens, Harmonizome dataset HMDB Metabolites of Enzymes

Link: http://www.hmdb.ca/metabolites/HMDB10068
Set type: metabolite
Association: protein-metabolite associations by manual literature curation
Measurement: association by literature curation

Genes (80):
- ACAP1 (ArfGAP with coiled-coil, ankyrin repeat and PH domains 1)
- ASAP1 (ArfGAP with SH3 domain, ankyrin repeat and PH domain 1)
- ATP10A (ATPase phospholipid transporting 10A (putative))
- ATP10B (ATPase phospholipid transporting 10B (putative))
- ATP10D (ATPase phospholipid transporting 10D (putative))
- ATP11A (ATPase phospholipid transporting 11A)
- ATP11B (ATPase phospholipid transporting 11B (putative))
- ATP11C (ATPase phospholipid transporting 11C (ATP11C blood group))
- ATP8A1 (ATPase phospholipid transporting 8A1)
- ATP8A2 (ATPase phospholipid transporting 8A2)
- ATP8B1 (ATPase phospholipid transporting 8B1)
- ATP8B2 (ATPase phospholipid transporting 8B2)
- ATP8B3 (ATPase phospholipid transporting 8B3)
- ATP8B4 (ATPase phospholipid transporting 8B4 (putative))
- ATP9A (ATPase phospholipid transporting 9A)
- CAVIN2 (caveolae associated protein 2)
- INPP5D (inositol polyphosphate-5-phosphatase D)
- INPPL1 (inositol polyphosphate phosphatase like 1)
- PIGA (phosphatidylinositol glycan anchor biosynthesis class A)
- PIGB (phosphatidylinositol glycan anchor biosynthesis class B)
- PIGC (phosphatidylinositol glycan anchor biosynthesis class C)
- PIGF (phosphatidylinositol glycan anchor biosynthesis class F)
- PIGG (phosphatidylinositol glycan anchor biosynthesis class G (EMM blood group))
- PIGH (phosphatidylinositol glycan anchor biosynthesis class H)
- PIGL (phosphatidylinositol glycan anchor biosynthesis class L)
- PIGM (phosphatidylinositol glycan anchor biosynthesis class M)
- PIGN (phosphatidylinositol glycan anchor biosynthesis class N)
- PIGO (phosphatidylinositol glycan anchor biosynthesis class O)
- PIGQ (phosphatidylinositol glycan anchor biosynthesis class Q)
- PIGS (phosphatidylinositol glycan anchor biosynthesis class S)
- PIGT (phosphatidylinositol glycan anchor biosynthesis class T)
- PIGU (phosphatidylinositol glycan anchor biosynthesis class U)
- PIGV (phosphatidylinositol glycan anchor biosynthesis class V)
- PIGW (phosphatidylinositol glycan anchor biosynthesis class W)
- PIGX (phosphatidylinositol glycan anchor biosynthesis class X)
- PIGY (phosphatidylinositol glycan anchor biosynthesis class Y)
- PIGZ (phosphatidylinositol glycan anchor biosynthesis class Z (Gwada blood group))
- PIK3C3 (phosphatidylinositol 3-kinase catalytic subunit type 3)
- PIK3CA (phosphatidylinositol-4,5-bisphosphate 3-kinase catalytic subunit alpha)
- PIK3CB (phosphatidylinositol-4,5-bisphosphate 3-kinase catalytic subunit beta)
- PIK3CD (phosphatidylinositol-4,5-bisphosphate 3-kinase catalytic subunit delta)
- PIK3CG (phosphatidylinositol-4,5-bisphosphate 3-kinase catalytic subunit gamma)
- PIP4P1 (phosphatidylinositol-4,5-bisphosphate 4-phosphatase 1)
- PIP4P2 (phosphatidylinositol-4,5-bisphosphate 4-phosphatase 2)
- PISD (phosphatidylserine decarboxylase)
- PITPNA (phosphatidylinositol transfer protein alpha)
- PITPNB (phosphatidylinositol transfer protein beta)
- PITPNC1 (phosphatidylinositol transfer protein cytoplasmic 1)
- PITPNM1 (phosphatidylinositol transfer protein membrane associated 1)
- PITPNM2 (phosphatidylinositol transfer protein membrane associated 2)
- PITPNM3 (PITPNM family member 3)
- PLA1A (phospholipase A1 member A)
- PLCB1 (phospholipase C beta 1)
- PLCB2 (phospholipase C beta 2)
- PLCB3 (phospholipase C beta 3)
- PLCB4 (phospholipase C beta 4)
- PLCD1 (phospholipase C delta 1)
- PLCD3 (phospholipase C delta 3)
- PLCD4 (phospholipase C delta 4)
- PLCE1 (phospholipase C epsilon 1)
- PLCG1 (phospholipase C gamma 1)
- PLCG2 (phospholipase C gamma 2)
- PLCH1 (phospholipase C eta 1)
- PLCH2 (phospholipase C eta 2)
- PLCXD1 (phosphatidylinositol specific phospholipase C X domain containing 1)
- PLCXD2 (phosphatidylinositol specific phospholipase C X domain containing 2)
- PLCXD3 (phosphatidylinositol specific phospholipase C X domain containing 3)
- PLCZ1 (phospholipase C zeta 1)
- PLEKHA8 (pleckstrin homology domain containing A8)
- PLSCR1 (phospholipid scramblase 1)
- PLSCR2 (phospholipid scramblase 2)
- PLSCR3 (phospholipid scramblase 3)
- PLSCR4 (phospholipid scramblase 4)
- PLSCR5 (phospholipid scramblase family member 5)
- PLTP (phospholipid transfer protein)
- PREX1 (phosphatidylinositol-3,4,5-trisphosphate dependent Rac exchange factor 1)
- PTDSS1 (phosphatidylserine synthase 1)
- PTDSS2 (phosphatidylserine synthase 2)
- PTEN (phosphatase and tensin homolog)
- TPTE2 (transmembrane phosphoinositide 3-phosphatase and tensin homolog 2)
